allantoin metabolic process
Mus musculus, Gene Ontology annotations

The chemical reactions and pathways involving allantoin, (2,5-dioxo-4-imidazolidinyl)urea, an intermediate or end product of purine catabolism.

Identifier: GO:0000255
Synonyms: allantoin metabolism
Parent terms: is a metabolic process
Child terms with annotated genes: allantoin catabolic process (1)
Aspect: biological process
Evidence codes: IEA electronic annotation

Genes annotated directly: involved in, IEA (5):
- Dnph1 (2'-deoxynucleoside 5'-phosphate N-hydrolase 1)
- Nt5c1a (5'-nucleotidase, cytosolic IA)
- Nt5c2 (5'-nucleotidase, cytosolic II)
- Urad (ureidoimidazoline (2-oxo-4-hydroxy-4-carboxy-5) decarboxylase)
- Xdh (xanthine dehydrogenase)

Further genes annotated to more specific terms (1):
- Allc (allantoicase)
